GO term: medial cortex septin ring
Species: Candida dubliniensis CD36
Database: Gene Ontology annotations
Description: A ring-shaped structure that forms at the medial cortex of a symmetrically dividing cell at the onset of cytokinesis; composed of members of the conserved family of filament forming proteins called septins as well as septin-associated proteins.
Identifier: GO:0036391
Parent terms: is a septin ring; is a cleavage apparatus septin structure; part of medial cortex
Aspect: cellular component
Evidence codes: IEA electronic annotation

Genes annotated directly (3):
- CDC10 (septin): located in, IEA
- CDC12 (septin): located in, IEA
- CDC3 (septin): located in, IEA
